Organism: Candida albicans SC5314
Source: Gene Ontology annotations
Aspect: molecular function
Evidence codes: IBA biological aspect of ancestor

Genes annotated directly (1):
- RIB1: enables, IBA

Further genes annotated to more specific terms (5):
ADE17, CAALFM_C504720CA, HIS4, MIS11, MIS12

GO term: cyclohydrolase activity
Catalysis of the hydrolysis of any non-peptide carbon-nitrogen bond in a cyclic amidine, a compound of the form R-C(=NH)-NH2, in a reaction that involves the opening of a ring.
Identifier: GO:0019238
Parent terms: is a hydrolase activity, acting on carbon-nitrogen (but not peptide) bonds, in cyclic amidines
Child terms with annotated genes: GTP cyclohydrolase activity (2); IMP cyclohydrolase activity (1); methenyltetrahydrofolate cyclohydrolase activity (2); phosphoribosyl-AMP cyclohydrolase activity (1)
